GO0001938 positive regulation of endothelial cell proliferation
Homo sapiens, miEAA, miRWalk GO mature

microRNAs (114):
hsa-let-7a-5p, hsa-let-7b-5p, hsa-let-7d-5p, hsa-let-7e-5p, hsa-miR-1-3p, hsa-miR-100-5p, hsa-miR-101-3p, hsa-miR-103a-3p, hsa-miR-106a-5p, hsa-miR-106b-3p, hsa-miR-106b-5p, hsa-miR-107, hsa-miR-10b-5p, hsa-miR-124-3p, hsa-miR-125a-5p, hsa-miR-125b-5p, hsa-miR-126-3p, hsa-miR-126-5p, hsa-miR-128-3p, hsa-miR-129-5p, hsa-miR-130a-3p, hsa-miR-130b-3p, hsa-miR-133a-3p, hsa-miR-134-5p, hsa-miR-138-5p,
hsa-miR-140-5p, hsa-miR-144-3p, hsa-miR-145-5p, hsa-miR-146b-3p, hsa-miR-147a, hsa-miR-148b-3p, hsa-miR-149-5p, hsa-miR-150-5p, hsa-miR-155-5p, hsa-miR-15a-5p, hsa-miR-15b-5p, hsa-miR-16-5p, hsa-miR-17-3p, hsa-miR-17-5p, hsa-miR-181a-5p, hsa-miR-181b-5p, hsa-miR-181c-5p, hsa-miR-186-5p, hsa-miR-18a-5p, hsa-miR-192-5p, hsa-miR-193b-3p, hsa-miR-195-5p, hsa-miR-196a-5p, hsa-miR-197-3p, hsa-miR-199b-5p,
hsa-miR-19a-3p, hsa-miR-19b-1-5p, hsa-miR-19b-3p, hsa-miR-200b-3p, hsa-miR-200c-3p, hsa-miR-204-5p, hsa-miR-205-5p, hsa-miR-20a-3p, hsa-miR-20a-5p, hsa-miR-20b-5p, hsa-miR-21-5p, hsa-miR-215-5p, hsa-miR-23a-3p, hsa-miR-24-2-5p, hsa-miR-24-3p, hsa-miR-25-3p, hsa-miR-26b-5p, hsa-miR-27a-3p, hsa-miR-27b-3p, hsa-miR-29b-3p, hsa-miR-29c-3p, hsa-miR-302c-3p, hsa-miR-302d-3p, hsa-miR-30a-3p, hsa-miR-30a-5p,
hsa-miR-30c-5p, hsa-miR-31-5p, hsa-miR-32-5p, hsa-miR-324-5p, hsa-miR-330-3p, hsa-miR-331-3p, hsa-miR-335-5p, hsa-miR-33a-5p, hsa-miR-342-3p, hsa-miR-34a-5p, hsa-miR-34b-3p, hsa-miR-34b-5p, hsa-miR-361-5p, hsa-miR-370-3p, hsa-miR-372-3p, hsa-miR-373-3p, hsa-miR-374a-5p, hsa-miR-375-3p, hsa-miR-378a-3p, hsa-miR-383-5p, hsa-miR-409-3p, hsa-miR-424-5p, hsa-miR-503-5p, hsa-miR-504-5p, hsa-miR-505-3p,
hsa-miR-519c-3p, hsa-miR-520g-3p, hsa-miR-520h, hsa-miR-7-5p, hsa-miR-744-5p, hsa-miR-877-3p, hsa-miR-877-5p, hsa-miR-9-5p, hsa-miR-92a-3p, hsa-miR-93-3p, hsa-miR-93-5p, hsa-miR-98-5p, hsa-miR-99a-5p, hsa-miR-99b-5p
